Organism: Drosophila melanogaster
Source: Alliance of Genome Resources disease annotations
Evidence codes: IEA electronic annotation

Associated genes (1):
- glob1 (globin 1): implicated via orthology, IEA based on HBB (Hsa)

Further genes annotated to more specific terms (22):
- Blimp-1 (Blimp-1)
- CG10226 (uncharacterized protein)
- Cht2 (Chitinase 2)
- Cht4 (Chitinase 4)
- Cht5 (Chitinase 5)
- Cht7 (Chitinase 7)
- Cht8 (Chitinase 8)
- Cht9 (Chitinase 9)
- D (Dichaete)
- Gpxl (Glutathione peroxidase-like)
- Hml (Hemolectin)
- lectin-24A (lectin-24A)
- Mdr49 (Multi drug resistance 49)
- Mdr50 (Multi drug resistance 50)
- Mdr65 (Multi drug resistance 65)
- p53 (p53)
- pll (pelle)
- Pvf1 (PDGF- and VEGF-related factor 1)
- Snr1 (Snf5-related 1)
- Tehao (tehao)
- Tl (Toll)
- Toll-9 (Toll-9)

Disease: paranasal sinus disease
Diseases affecting or involving the PARANASAL SINUSES and generally manifesting as inflammation, abscesses, cysts, or tumors.
Identifier: DOID:1352
Synonyms: disorder of nasal sinus; paranasal sinus diseases
Parent terms: is a nose disease
Child terms with annotated genes: sinusitis (13); Paranasal Sinus Neoplasms (9)
